# protein complex involved in cell-cell adhesion

Organism: Mus musculus
Source: Gene Ontology annotations
Aspect: cellular component
Evidence codes: EXP inferred from experiment; IDA direct assay; ISO sequence orthology

Any protein complex that is capable of carrying out some part of the process of cell-cell adhesion.

Genes annotated directly (4):
- Cttn (cortactin): part of, ISO
- Glipr1l1 (GLI pathogenesis-related 1 like 1): part of, IDA (occurs in sperm) PMID:31672133
- Izumo1 (izumo sperm-egg fusion 1): part of, IDA (occurs in sperm) PMID:31672133
- Nrxn1 (neurexin I): part of, EXP PMID:18084303

Further genes annotated to more specific terms (2):
- Lgals1 (lectin, galactose binding, soluble 1)
- Lgals2 (lectin, galactose-binding, soluble 2)

Identifier: GO:0098635
Parent terms: is a protein complex involved in cell adhesion
Child terms with annotated genes: galectin complex (2)
